microRNA set: rno05222 Small cell lung cancer
Species: Rattus norvegicus
Database: miEAA, miRWalk Pathways mature

microRNAs (24):
rno-miR-15a-5p rno-miR-34a-5p rno-miR-221-3p rno-miR-132-3p rno-miR-124-3p rno-miR-16-5p rno-miR-27a-3p rno-miR-27b-3p rno-miR-21-5p rno-let-7a-5p rno-miR-30c-5p rno-miR-15b-5p rno-miR-30e-5p rno-miR-1-3p rno-miR-30b-5p rno-miR-322-5p rno-miR-384-5p rno-miR-222-3p rno-miR-494-3p rno-miR-29b-3p rno-miR-30d-5p rno-miR-18a-5p rno-miR-30a-5p rno-miR-133a-3p
